Gene set: SUPT11 HAEMATOPOIETIC AND LYMPHOID TISSUE
Species: Homo sapiens
Database: Enrichr library Cancer Cell Line Encyclopedia
Set type: genes highly expressed in a cancer cell line relative to other lines
Resource: https://portals.broadinstitute.org/ccle/home

Genes (283):
LOC100507054, LOC728537, ARIH2OS, CD28, LOC100506047, TUBB4A, LOC100505483, C1orf162, CDC42, PPFIA4, RTF1, TMEM225, CPSF1, S1PR4, OLIG3, KCTD7, NSMCE1, E2F2, POMC, KLRF1, ZFP57, IL16, RTN4R, PFKFB4, SASH3,
C22orf46P, OR3A2, KDM4D, PIK3CD, HDAC4, PNMA3, CROCC, SUN2, CD3D, XK, ZNF257, CD6, TERT, KDM8, TTYH2, LOC100507433, CBX7, PHF13, PARP16, LAMB2P1, LEPROTL1, ZNF132, FGFBP2, REC8, XPNPEP2,
VNN2, MIEF1, ZNF568, ABCG1, JAML, GPRIN3, ZSCAN25, CYTH4, TAFA1, SNX20, PRSS30P, ABCA7, MAP3K7, IL21R, LINC01590, MAGEE2, PGBDF, IKZF1, DOCK3, LOC100129858, CD5, CD52, LCP2, DRC2, LOC100131655,
RPTOR, TMEM31, ANXA2R, ERMN, BRME1, LOC100507567, FYB1, NPHP4, THBS4, SRF, PLXDC1, BIN2, GPR18, RHOXF1, OR3A1, RORA, ECRG4, ADORA2A, ZKSCAN4, KRT2, EEIG1, GPR146, ACTG2, CHI3L2, ANKRD13D,
S1PR3, A1BG-AS1, PLCB2, GPR155, GRAP2, ZIM2, MIR9-1HG, STRN, LOC100506268, PRKCH, TBCD, PPIEL, LCNL1, ZNF599, TNRC6C, KIF7, GFOD3P, RHOH, RPUSD2, PDE6G, AMIGO3, PRRC2B, VSIG1, HCFC1, LEFTY1,
CBLN2, PNPLA7, CD247, CD96, TRAV25, GZMA, ZNF497, ZNF835, ZNF626, ZNF101, NLRC3, GPR171, KCNAB2, SPDYA, P2RY10, DMC1, SIN3A, IL27RA, HYCC2, PRRT1, PTPRC, IL10RA, CCR7, LOC100505639, SMG7-AS1,
ATF7IP2, CHMP7, AKNA, SVOPL, TRBC2, TCF20, CPA5, TBC1D10C, MIB2, ASXL2, MYO1F, MGC16275, HP1BP3, CD7, OTUD7A, TRAF3IP3, WDR97, CD3E, KLF2, RBL2, TTC16, PTGDS, UPK1A, FGD3, CAMK4,
PTPRCAP, ATXN7L2, TIPE2, LOC157627, STK10, SULT1B1, ZAP70, SLA2, BCL11B, SEPTIN1, ODAD1, SEMA4D, SCAI, RASGRP1, THEMIS, LDLRAP1, PCP4L1, LRRC3, JRK, LINC01550, ZNF276, NLRP1, LCK, IZUMO4, LOC100271722,
TNFSF14, SRRM1, CASP8AP2, CARNS1, HELB, SLC7A3, ATG9B, CATSPERB, CD248, MEIOC, MDS2, CCR5, TRAV22, FCGBP, BICDL1, AAK1, PEG3, PITHD1, RASSF3, BACH2, SKAP1, WDCP, SOS1, INPP4A, GPRASP1,
ZNF831, CYTH1, ZNF792, DPPA4, CD3G, RIPOR2, MAN1C1, PRRT2, SNX32, CATSPERE, FBXO43, DOK2, RGS14, ZNF154, PIGV, CTLA4, ZNF41, LINC00852, LOC100506762, PDE7A, MTUS2, GMEB2, CD2, NDUFA6, RNF166,
PRPH2, ATRIP, LAT, SH3BP1, SH2B1, ARHGAP30, TCF7, USP20, CTNNA3, SPOCK2, BEND4, IL32, ICOS, GABRA6, AOAH, C17orf67, RAD51, SIGLEC9, DNAI2, PANK4, RASA3, TSPOAP1, TKTL1, LOC100652791, AJAP1,
FAM117B, FBXO42, ARHGAP45, FAM78A, CACNA1I, GZMM, SDK2, B3GALT2
